Organism: Mus musculus
Source: Enrichr library Allen Brain Atlas
Set type: genes expressed above or below the brain average in a brain structure
Resource: http://www.brain-map.org/

Up-regulated or higher (301):
Fhip2a Pear1 Sdr9c7 Rundc1 Cd200r1 Wfdc9 Crybb1 Adi1 Cops9 Anxa9 Cnfn Hip1 Fkbp7 Mto1 Cox11 Iqcf5 Atpsckmt Myh4 Lrp2bp Fntb Ccdc137 Asb13 Cxcr6 S100a3 Sla2
Ywhaq Krtdap Fkbp10 S100g Rrp36 Rhbdf2 Crip3 Marchf2 Cgrrf1 Csad Kcnq4 Caskin2 Ift52 Sec13 Litaf Atp1a4 Txnip Cchcr1 Mafb Gli2 Lmod2 Necab2 Tmem128 KIAA1614 Mstn
Rilp Qrsl1 Gm2a Hoxc4 Hcrtr2 F10 Pls1 Polg2 Cdhr3 Slc16a6 Pglyrp2 Irag2 Foxd4 Acadsb Nr2c2ap Esyt1 Clec4a2 Lss Tsen15 Gucy2f Acer3 Matn1 Faf1 Pgap1 Smc5
Arr3 Actbl2 Gpr84 Srpk3 B4galt2 Col1a1 Tmcc3 Cdc25a Peli3 Eml4 pc Rab38 Cfap263 Kcnj13 Mlxipl OR7C1 Zfp503 Abhd11 Nup42 Ndufs6 Cyb5r2 Barx1 Ctnnal1 Adamtsl3 Scrt1
Gjb1 Irf1 Dppa4 Ggh Tbc1d15 Trim68 Cr2 Plcd4 Hoga1 Cass4 Samd4 Tnfrsf13b Fnta Prox2 Slc16a11 Tgfbrap1 Dhx38 Oca2 Mab21l1 Fbxo36 Vpreb3 Card9 Pigh Rhbdd3 Cox16
Pthlh Cdk1 Cep192 Il12rb2 Sanbr Hapln1 Cimap1a Tpra1 Tmem71 Bmpr1a Sardh Tfdp2 Prdm14 Nhlrc3 Cenpq Pold2 Lrig3 Gas2 Dbp Glp2r Hoxc5 Dctd C19ORF25 Nek3 Pstpip2
Zfp553 Srgap1 Timm50 Renbp Vars2 Gmds Lrrc8e Upk1a Mms22l Nr6a1 Gjb5 Gsx2 Coq10a Erich1 Tspo2 Hccs Pcdhgb5 Adcy7 Thoc1 Tlx1 Slc7a7 Prps2 Bcl2l15 Zcwpw2 Arhgap22
Chst3 Hnrnpa2b1 Cops7b Tnf Adamts14 Cmtm3 Mucl3 Commd5 Prr5l Marveld3 Jmy Mtrr Oma1 Rnf216 Kank4 Rspo4 Guca1b Iqsec3 Elmod3 Naalad2 Ldlrap1 G6pc2 Pigz Ipo11 Ush2a
Cst8 C11ORF49 Fn1 Fcer1a Vipr2 ZNF454 Reep3 Egfl8 Sarm1 Osbpl6 Colec10 Morc4 CST9L Zfp654 Phgdh Kif12 Slco4a1 Amdhd2 Rnase11 Rabl2 Il15ra Gemin7 Cblc Osgin1 Bpifc
Zmat1 Mtap Evi2a Pmp22 Irak3 C14ORF37 F9 Prkcq Nrm Top1mt Pvalb Tmc2 Sfrp1 Pkd2l1 Tfpi2 Scn4b Frat2 Ccdc77 Higd1b Dkk1 Als2 Procr Pkn3 S100b Srpra
Kcnv1 Aldh18a1 Scn3a Septin10 Kcnab3 Pgls Carns1 Wnt3 Cabp2 Apoc2 Nacc2 Nfkbie Hsd17b13 Xaf1 Gp2 Acap3 Phox2b Scp2 Sypl2 Tlr7 Fap Mogat1 Lin28a Fut7 Gen1
Ptpmt1 Fbxo2 Slc12a2 Nrg2 Tipin Rnaseh2a Hapln4 Adss1 Crisp2 Kcne4 Hmgxb4 Surf2 Pafah2 Rab10 Fbln2 Ebf3 Mthfd1l Kazald1 Wdr55 Gnmt Fahd1 Foxd3 Tmem63a Nectin4 Dpp4
Lmo2

Down-regulated or lower (300):
4933427D14Rik, Aass, Abca12, Dcc, Abhd14a, Actn1, Adam10, Afm, Agap2, Agbl1, Agr2, Ak4, Alg10, Alpk3, Amt, Ankrd39, Ankrd6, Anks3, Arfgap2, Ark2c, Arpc3, Arsj, Ascl1, Asnsd1, Aspm,
Ate1, Avl9, Baiap2l2, Brip1, Bub3, C14ORF119, C16ORF58, C2cd4a, C2ORF44, Cacna2d1, Cadm2, Camk1, Cand2, Card6, Casp2, Cbll1, Ccdc138, Ccdc180, Ccdc51, Ccdc90b, Ccdc97, Ccnd1, Cd2ap, Cd300lg, Cdc6,
Cdca4, Cdh10, Cel, Celf3, Celf4, Cgref1, Chac1, Chchd3, Chsy1, Clcnkb, Cldn22, CLEC18B, Clint1, Cnpy3, Col4a1, Copz1, Copz2, Cpne8, Cpsf7, Crym, Cxadr, D2hgdh, Dcaf15, Dctn4, Dcx,
Dedd2, Dpf1, Dusp2, DYNLT1, Ebi3, Eef1b2, Egfl7, Esf1, Evx1, Exoc3, Fads2, Fam117b, Fer, Flrt1, Fxr2, Gata3, Gnai2, Gpa33, Gpr153, Gria1, Gtf2e1, Gucy1b1, Gzma, Haus2, Hcfc1,
Hipk1, Hoxd13, Hpcal4, Hspa2, Htatip2, Igsf8, Ip6k1, Ipo5, Irx1, Kat8, Kcna4, Kdm6b, Khsrp, KIAA0101, KIAA1024L, Klhdc8b, Kpnb1, Las1l, Ldha, Leng1, Lin7c, Lmod3, LOC100506944, Lrrc8d, Lrrn2,
Lrtm1, Ltbr, Ly6h, Magohb, Map3k2, Mbd6, Mboat7, Mcfd2, Mea1, Med16, Mettl9, Mex3d, Mmp16, Mn1, Mon1b, MORC2, Morf4l1, Morn1, Mospd2, Mpzl1, Msh5, Mta1, Mtch1, Mvp, Myo3b,
Nagk, Nags, Ndufa7, Ndufb10, Nek8, Neurl4, Nfe2l1, Nfkbil1, Nherf1, Nin, Nipal3, Nlrc5, Nme2, Nprl3, Nt5dc1, Nt5dc3, Nudcd1, Onecut1, Opn4, OR3A3, Or4k1, Or51a7, P2rx2, Pcdhb1, Pdcd1,
Pdyn, Pdzrn4, Pgrmc2, Phf13, Phyh, Pik3c2g, Pitpnm3, Pja2, Plekha7, Plxna3, Pmepa1, Postn, Ppp1r14c, Prkacb, Prok2, Prpf18, Prph2, Psip1, Ptprn2, Qtgal, Rab3c, Rapgefl1, Raver1, Rbbp9, Rcn1,
Rcor2, Rd3, Rev3l, Rfc5, Rgma, Rhbdd1, Rhbdl1, Rimklb, Rit1, Rnase10, Rnase9, Rnf151, Ros1, Rpap3, Rpl30, Rpl35, Rpl3l, Rrp15, RSPH3, Rtl5, Samd12, Scn2a, Scn2b, Scn3b, Selenom,
Sema6c, Sephs1, Serp2, Serpinb11, Serpinb7, Sfxn1, Sgsm2, Slc26a7, Slc2a13, Slc35f1, Slc35f4, Slc39a6, Snap29, Sox12, Sp4, Spata7, Spcs2, Spint2, Spred3, Srd5a1, Ssr4, Ssu72, St8sia3, Stard4, Steap3,
Stx5a, Syngap1, Syngr2, T, TAS2R16, Tesk1, Tet2, Tfap2c, Tfap2d, Tgfb1, Themis, Thoc5, Timp2, Tln1, Tlr9, Tmed1, Tmed3, Tmem132d, Tmem200a, Tmem201, Tmem212, Tmem50a, Tmem64, Tmtc3, Toe1,
Trip13, Trmt1, Trub1, Tspan11, Ttc1, Txn2, Uhrf2, Upk3b, Vma12, Wipi2, Zdhhc11, Zdhhc12, Zdhhc22, Zeb1, Zer1, Zfp319, Zfp428, Zfp462, Zfp512b, Zfp711, ZNF25, ZNF790, ZNF804B, Zscan22, Zw10

Gene list: r3 part of spinal trigeminal sensory column, oral part
